Organism: Rattus norvegicus
Source: Rat Genome Database disease ontology annotations
Evidence codes: ISO sequence orthology

Genes annotated directly (1):
- Foxc2 (forkhead box C2): ISO from ClinVar

Disease: Lymphedema-Distichiasis Syndrome with Renal Disease and Diabetes Mellitus
Identifier: DOID:9007294
Parent terms: is a lymphedema-distichiasis syndrome; is a kidney disease; is a diabetes mellitus
